# Eosinophilic Pneumonia

Organism: Homo sapiens
Source: DisGeNET, all sources
Class: Disease or Syndrome

Score 0.3 or more (1):
MYD88

Score below 0.1, mostly text-mined (17):
- IL5 (interleukin 5)
- POSTN (periostin)
- CD1A (CD1a molecule)
- CD68 (CD68 molecule)
- CEL (carboxyl ester lipase)
- IL13 (interleukin 13)
- LGMN (legumain)
- CCL4 (C-C motif chemokine ligand 4)
- CCL5 (C-C motif chemokine ligand 5)
- CCL11 (C-C motif chemokine ligand 11)
- CCL16 (C-C motif chemokine ligand 16)
- TGFB1 (transforming growth factor beta 1)
- SLC27A5 (solute carrier family 27 member 5)
- MYDGF (myeloid derived growth factor)
- IL25 (interleukin 25)
- PARP9 (poly(ADP-ribose) polymerase family member 9)
- IL33 (interleukin 33)

UMLS: C1527407
